# ATM

Organism: Homo sapiens
Source: Harmonizome dataset Pathway Commons Protein-Protein Interactions
Set type: interacting protein
Association: protein-protein associations from low-throughput or high-throughput protein-protein interaction data
Measurement: association by data aggregation

ATM serine/threonine kinase. The protein encoded by this gene belongs to the PI3/PI4-kinase family. This protein is an important cell cycle checkpoint kinase that phosphorylates; thus, it functions as a regulator of a wide variety of downstream proteins, including tumor suppressor proteins p53 and BRCA1, checkpoint kinase CHK2, checkpoint proteins RAD17 and RAD9, and DNA repair protein NBS1. This protein and the closely related kinase ATR are thought to be master controllers of cell cycle checkpoint signaling pathways that are required for cell response to DNA damage and for genome stability. Mutations in this gene are associated with ataxia telangiectasia, an autosomal recessive disorder. [provided by RefSeq, Aug 2010] (NCBI Entrez Gene Database, 472)

Genes (1539):
AATF ABCA1 ABCA9 ABCB1 ABCF1 ABCF3 ABL1 ABL2 ABR ABRA ACACA ACACB ACAP2 ACIN1 ACOT11 ACTB ACTC1 ACTL6A ACTN4 ACTR1A ACTR2 ACVR1 ACVR2A ACVR2B ADAM10
ADAMTS20 ADNP ADRA1B ADRM1 AFG2A AFG2B AGA AGK AGPAT1 AHNAK AHNAK2 AHSG AIDA AIFM2 AJAP1 AKT1S1 ALB ALPK3 AMPD3 ANAPC1 ANKRD11 ANLN ANXA1 ANXA11 ANXA2
ANXA3 ANXA4 ANXA5 ANXA6 ANXA7 ANXA9 AP1B1 AP1G1 AP1M1 AP1M2 AP2A1 AP2A2 AP2B1 AP3B1 AP3B2 AP3D1 AP4B1 AP4E1 APBB1IP API5 APLF APOA1 APOA2 APOA4 APOC1
APOC2 APOC3 APOE AQR ARAP1 ARCN1 ARF1 ARF4 ARF5 ARFGAP1 ARFGEF2 ARG1 ARHGAP35 ARHGAP8 ARHGEF1 ARHGEF10L ARHGEF2 ARID1A ARID4B ARID5B ARL1 ARL2 ARL6IP1 ARL8A ASAH1
ASPSCR1 ATF2 ATG5 ATG7 ATMIN ATP5F1C ATP5PO ATP6V0C ATP6V0D1 ATP6V1A ATP6V1B2 ATP6V1C1 ATP6V1C2 ATP6V1D ATP6V1E1 ATP6V1G1 ATP6V1H ATR ATRIP ATRX AURKA AURKB AVEN BABAM1 BAG6
BAHCC1 BARD1 BAZ1A BAZ1B BCAP29 BCAP31 BCAS2 BCCIP BCL10 BCL7C BCLAF1 BET1 BICRA BID BIN1 BLK BLM BLOC1S5 BLOC1S6 BMI1 BPTF BRAF BRAT1 BRCA1 BRCA2
BRD10 BRD8 BRIX1 BRWD1 BTAF1 BUB1 BUB1B BUB3 BZW1 BZW2 C4A CAB39 CABLES1 CACNA1G CACNA1I CACYBP CADPS2 CALCOCO2 CALD1 CALR CAMK2A CAMK2B CAMK2D CAMK2G CAMKK2
CAMTA1 CAND1 CANX CAPG CAPZA1 CASK CAVIN3 CBFB CCDC50 CCDC6 CCM2L CCNB1 CCND1 CCNT1 CCT2 CCT3 CCT4 CCT5 CCT6A CCT7 CCT8 CDC16 CDC23 CDC26 CDC27
CDC42 CDC42BPB CDC42EP1 CDC45 CDC5L CDC6 CDC73 CDCP1 CDIPT CDK1 CDK12 CDK2 CDK3 CDK4 CDK5 CDK5RAP2 CDK7 CDK9 CDKN2AIP CDKN2C CDV3 CENPV CEP170 CEP44 CEP55
CFAP91 CFB CFD CFH CFL1 CHAF1B CHD1L CHD3 CHD4 CHD7 CHD8 CHEK1 CHEK2 CHERP CHKB CHMP1A CHMP1B CHMP2A CHMP5 CHP1 CISD2 CKAP4 CKAP5 CLCA2 CLEC11A
CLP1 CLSTN1 CLTA CLTC CNN2 CNOT1 CNOT11 CNOT4 CNPY3 CNTN5 COG3 COG4 COMMD3 COP1 COPA COPB1 COPB2 COPE COPG1 COPG2 COPS3 COPS5 COPS6 COPZ1 CPNE1
CPNE3 CPSF1 CPSF2 CPSF3 CPSF4 CPSF7 CRB1 CREB1 CROCC CROT CSE1L CSF1 CSK CSMD2 CSNK1A1 CSNK1A1L CSNK1D CSNK1E CSNK1G1 CSNK1G2 CSNK1G3 CSNK2A2 CST3 CSTF3 CTBP1
CTNNA1 CTNNB1 CTNND1 CTR9 CTTN CUL1 CUL4A CXXC5 CYBA CYP2U1 DACT1 DAXX DBF4 DCAF1 DCAF6 DCAF8 DCD DCLK3 DCLRE1A DCLRE1C DCTN1 DCTN2 DCTN3 DDB1 DDX1
DDX17 DDX19A DDX19B DDX21 DDX23 DDX24 DDX39A DDX39B DDX3X DDX41 DDX42 DDX46 DDX47 DDX5 DDX51 DENND3 DENND6B DEPDC7 DERL1 DGKG DGKK DGKQ DHX15 DHX58 DHX8
DHX9 DIAPH1 DIAPH3 DICER1 DIDO1 DIP2B DIRAS2 DMAP1 DMD DNAH8 DNAJA1 DNAJB12 DNAJC13 DNM1L DNM2 DNMBP DOCK1 DOCK2 DOCK5 DOCK6 DPF2 DPM1 DRG1 DSP DST
DUSP15 DUSP3 DYNC1H1 DYNC1I2 DYNC1LI1 DYNC1LI2 DYNLRB1 DYRK2 E2F1 E4F1 EBNA1BP2 ECSIT EEF1A1 EEF1E1 EEFSEC EFTUD2 EGFR EHD1 EHD4 EHHADH EIF2B1 EIF2B2 EIF2B3 EIF2B4 EIF2B5
EIF2D EIF2S1 EIF2S2 EIF2S3 EIF3E EIF3G EIF3H EIF3I EIF3L EIF4A1 EIF4A3 EIF4EBP1 EIF4G2 EIF5B ELAVL1 ELFN1 ELMO3 ENAH EP300 EP400 EPB41L2 EPC1 EPHA2 EPHA5 EPHA7
EPHB1 EPHB2 EPHB3 EPHB4 EPPK1 EPS8 EPS8L2 EPS8L3 ERBB4 ERBIN ERGIC1 ERGIC3 ERLIN1 ERLIN2 ERP44 ETF1 ETV3 ETV6 EWSR1 EXO1 EXOC1 EXOC2 EXOC3 EXOC4 EXOC5
EXOC6 EXOC7 EXOC8 EXOSC1 EXOSC10 EXOSC6 EYA3 F2 F7 FAF2 FAM117B FANCD2 FANCI FANCM FASN FASTKD1 FBXO31 FEN1 FER FERMT1 FERMT3 FES FGA FGD4 FGR
FHOD1 FIP1L1 FLNA FLNB FLOT1 FN1 FNBP1L FOSL2 FOXC2 FOXO3 FRK FRMD6 FRMPD3 FRMPD4 FUBP1 FUS FYN FYTTD1 FZD10 FZR1 G3BP2 GAA GABBR1 GABRR1 GAK
GARIN5B GATAD2A GATAD2B GBF1 GCN1 GDI2 GEMIN4 GEMIN5 GFAP GFPT1 GIGYF2 GJC2 GLYR1 GNA11 GNA14 GNAI1 GNAI2 GNAI3 GNAS GNB1 GOLIM4 GOLPH3 GOPC GOSR1 GOSR2
GPR158 GPRC5A GRAP2 GRB2 GRIPAP1 GSDME GSK3A GSK3B GSN GSPT1 GTF2I GTF3C1 GTF3C2 GTF3C3 GTF3C4 GTPBP4 GULP1 H1-1 H2AC4 H2AX H2AZ1 H2BC14 H3-3A HADHB HBS1L
HCFC1 HCFC2 HCK HDAC1 HDAC2 HDAC6 HDLBP HELLS HGS HIF1A HIP1R HIRA HK1 HLA-A HLA-C HLTF HNF4A HNRNPA0 HNRNPA1 HNRNPA2B1 HNRNPA3 HNRNPAB HNRNPC HNRNPD HNRNPF
HNRNPH1 HNRNPK HNRNPM HNRNPR HNRNPU HNRNPUL1 HOOK1 HOXA10 HOXB5 HP HPX HSD17B4 HSP90AA1 HSP90AB1 HSP90B1 HSPA12A HSPA1B HSPA5 HSPA8 HSPB1 HSPD1 HTATSF1 HTT HUWE1 IGDCC4
IGF1R IGF2BP2 IGHG1 IGHG2 IGKC IK IKBKG IL16 IL1B ILF2 ILF3 ILK ILKAP IMMT INSM1 INSR INTS1 INTS12 INTS13 INTS3 IPCEF1 IPO5 IPO9 IQGAP1 IQGAP2
IQGAP3 IST1 ITGA2 ITGAL ITGB5 ITIH1 JAK1 JARID2 JUN KALRN KANK2 KARS1 KAT5 KAT8 KCNG3 KCNMA1 KDM1A KHDRBS1 KHSRP KIAA0232 KIAA0319 KIF11 KIF12 KIF1A KIF20B
KIF21A KIF27 KIF2A KIF2C KIF4A KIF5B KIFBP KIFC1 KLC1 KLC2 KLC4 KLF10 KLK3 KMT2A KMT2D KPNA1 KPNA2 KPNB1 KRT1 KRT10 KRT13 KRT14 KRT16 KRT5 KRT6A
KRT6B KRT9 KTI12 LAMP1 LAT LBX2 LCN12 LDB3 LDLRAP1 LGALS1 LGALS7B LGMN LGR5 LIG4 LIMS1 LIN7C LMNA LMNB1 LMO7 LOX LRCH4 LRP10 LRP1B LRRC40 LRRC47
LRWD1 LUC7L2 LUZP1 LYN MAD1L1 MAD2L1 MAGEB10 MAGEC2 MAGED2 MAGI1 MAP1A MAP2K2 MAP2K3 MAP2K4 MAP2K7 MAP3K1 MAP3K11 MAP3K2 MAP3K5 MAP3K7 MAP4K2 MAP7D1 MAPK1 MAPK14 MAPK15
MAPK3 MAPK7 MAPK8 MAPK8IP3 MAPK9 MAPKAPK3 MAPRE1 MARK2 MAST4 MATN4 MATR3 MAX MBD3 MCF2L2 MCM2 MCM3 MCM4 MCPH1 MCTP2 MDC1 MDM2 MDM4 MDN1 MED1 MED12L
MED4 MELK MEN1 METTL13 MFHAS1 MIA2 MIB1 MIDEAS MLH1 MLKL MND1 MORF4L1 MORF4L2 MOSPD2 MRE11 MRGBP MRPL14 MRTFA MSH2 MSH6 MTA2 MTOR MTRF1 MUC3A MUC5AC
MVP MYC MYH9 MYL4 MYLK3 MYO15B MYO18A MYO1D MYO7B MYOF NABP2 NACC1 NAIP NAPG NAV3 NBN NCAPD2 NCAPG NCAPH NCOA3 NCOR1 NCOR2 NDC80 NEK9 NELFB
NELFCD NFAT5 NFIC NFIL3 NHEJ1 NIBAN2 NIPBL NLK NLRC4 NOLC1 NOMO2 NONO NPC1L1 NPHS1 NPR1 NPTX2 NR2C2 NR2F2 NR2F6 NRAS NRBP1 NRDC NRF1 NSD2 NSF
NSMCE3 NSUN5 NUCLEOLIN NUDC NUF2 NUP153 NUP155 NUP37 NUP50 NUP98 NUSAP1 OBSCN OBSL1 OLA1 OPHN1 OR2T6 OR3A2 OR8D2 ORC2 ORC3 OSBP OSBPL10 OTUD4 OXSR1 PABPC1
PABPN1 PADI2 PAK1 PAK4 PALB2 PALD1 PARP1 PARP4 PARVA PARVB PAXIP1 PBRM1 PCBP2 PCDH1 PCED1B PCF11 PDCD4 PDCD6 PDCD6IP PDE4B PDHA2 PDLIM4 PDLIM7 PDS5A PDS5B
PDZRN4 PEG3 PELP1 PER3 PEX5 PF4V1 PFDN2 PFKM PFKP PGAM5 PGD PHB1 PHB2 PHC3 PHF20 PHF6 PHGDH PHKG2 PICALM PIK3C2A PIK3C2B PIK3R1 PIK3R4 PIN1 PIP4K2C
PITPNA PITPNB PITX2 PKM PKN2 PKP3 PLA2G4A PLA2G4B PLA2G4F PLAG1 PLEC PLEK2 PLEKHA2 PLEKHA5 PLEKHA7 PLEKHF2 PLEKHG3 PLEKHH1 PLIN3 PLK1 PLOD2 PLRG1 PLS1 PML PNN
POGZ POLD1 POLE POLG POLR1C POLR2A POLR2E POLR3A POP4 PPA2 PPBP PPIP5K2 PPM1A PPP1CA PPP1CB PPP1CC PPP1R2 PPP1R7 PPP1R9B PPP2CA PPP2R1A PPP2R1B PPP2R3B PPP2R5C PPP4R3A
PPP5C PRAF2 PREX2 PRG4 PRKAA1 PRKAB1 PRKAG1 PRKAR1B PRKAR2A PRKCA PRKCD PRKCG PRKDC PRPF19 PRPF40A PRPF6 PRPF8 PRR11 PRRC2A PRSS3 PSEN1 PSMA3 PSMC1 PSMC2 PSMC3
PSMC3IP PSMC4 PSMC5 PSMC6 PSMD1 PSMD11 PSMD12 PSMD13 PSMD2 PSMD3 PTBP1 PTEN PTK2 PTK2B PTK6 PTP4A1 PTPA PTPN1 PTS PUF60 PUM2 PURA PWP1 QPCTL QTRT2
RAB10 RAB11B RAB11FIP5 RAB13 RAB14 RAB17 RAB18 RAB19 RAB1A RAB21 RAB23 RAB2A RAB33B RAB35 RAB3GAP1 RAB43 RAB5A RAB5B RAB5C RAB6A RAB7A RAB8A RAB9A RABAC1 RABEP1
RABL3 RABL6 RAC1 RACGAP1 RACK1 RAD17 RAD18 RAD21 RAD50 RAD51 RAD51C RAD9A RAE1 RAG1 RALA RALB RALGAPA1 RALY RAN RANBP1 RANBP17 RANBP2 RANBP3 RANGAP1 RAP1A
RAP1GDS1 RAP2B RAPGEF4 RASL11A RASSF1 RBBP5 RBBP7 RBBP8 RBFA RBFOX2 RBM10 RBM14 RBM15 RBM17 RBM39 RBM4 RBM45 RBMX RBX1 RCOR1 RELA RESF1 RFC1 RFC2 RFC3
RFC4 RFC5 RFWD3 RFX7 RHEB RHOA RHOT1 RHOT2 RIF1 RIMS1 RIMS2 RING1 RINT1 RIOK1 RIPK2 RLF RMND1 RNF2 RNF20 RNF40 RNF8 ROCK2 RPA1 RPA2 RPL12
RPL13 RPL19 RPL22 RPL23A RPL26L1 RPL3 RPL31 RPL36 RPL4 RPL7A RPL8 RPLP0 RPP30 RPRD2 RPS14 RPS16 RPS18 RPS19 RPS2 RPS21 RPS25 RPS27L RPS3 RPS6KA1 RPS6KA3
RPS6KA4 RPS6KA5 RPS6KA6 RPS6KB2 RRAS2 RRM1 RRM2B RRP1B RSF1 RSU1 RTCB RTN3 RUNX1 RUNX2 RUVBL1 RUVBL2 RYR2 SACM1L SACS SAMD9L SAR1A SART1 SBNO2 SCAF1 SCAMP1
SCAMP2 SCAMP3 SCARB2 SCFD1 SCFD2 SCN5A SCP2 SCYL2 SDF4 SDHA SEC11C SEC22B SEC23A SEC23B SEC31A SEC31B SEC61A1 SEC61B SEH1L SEL1L SEPTIN10 SEPTIN11 SEPTIN14 SEPTIN2 SEPTIN7
SEPTIN8 SEPTIN9 SERPING1 SERPINH1 SETX SF3A1 SF3A3 SF3B1 SF3B2 SF3B3 SF3B4 SFN SFPQ SFT2D3 SGK1 SGK3 SGO2 SH3BP5 SH3RF1 SHANK2 SHB SHE SHOC2 SHROOM3 SIAH1
SIGMAR1 SIPA1L3 SIRT7 SKP1 SKP2 SLA2 SLC1A5 SLC25A10 SLC25A13 SLC25A33 SLC30A9 SLC9A8 SLK SLX4 SMAD1 SMAD2 SMAD4 SMAD7 SMARCA2 SMARCA5 SMARCAD1 SMARCB1 SMARCC1 SMARCC2 SMARCD1
SMARCE1 SMC1A SMC2 SMC3 SMC4 SMC6 SMCHD1 SMG1 SMN2 SMTN SMYD4 SNAP23 SND1 SNF8 SNPH SNRNP200 SNRNP40 SNRNP70 SNRPB2 SNRPD2 SNRPD3 SNRPF SNUPN SNW1 SNX1
SNX12 SNX13 SNX14 SNX19 SNX2 SNX3 SNX4 SNX5 SOCS1 SORBS3 SP1 SPAST SPATA31A7 SPATA31H1 SPECC1L SPOP SPSB1 SPTAN1 SPTBN1 SQOR SQSTM1 SRC SREBF1 SRP19 SRP54
SRP68 SRP72 SRRM1 SRRM2 SRSF1 SRSF11 SRSF2 SRSF3 SRSF5 SRSF6 SRSF7 ST13 ST6GALNAC6 STAG1 STAM STAMBPL1 STARD10 STARD5 STAT1 STAT3 STEAP3 STK11 STK16 STOML2 STX12
STX16 STX17 STX18 STX3 STX4 STX5 STXBP2 STXBP3 SUCLG1 SUCLG2 SUGT1 SUPV3L1 SWAP70 SYK SYMPK SYNCRIP SYNE1 SYNE2 SYNJ2BP TAF1 TAF12 TAF2 TAF9 TAGLN2 TAOK1
TAOK2 TAOK3 TAP1 TAP2 TARDBP TBC1D4 TBK1 TBL1XR1 TBL2 TCL1A TCP1 TDG TDP1 TEC TELO2 TENM2 TERF1 TERF2 TEX15 TEX2 TFDP1 TFDP2 TFRC TGFBR1 THOC1
THOC2 THRAP3 TIAL1 TIAM1 TIPARP TJP1 TJP2 TLN1 TLN2 TM9SF1 TMED10 TMEM131L TMPO TMPRSS11A TNFAIP8 TNFRSF18 TNK1 TNPO1 TNR TNS2 TOM1 TOP1 TOPBP1 TOX4 TP53
TP53BP1 TP53BP2 TP63 TP73 TPH1 TPP1 TPT1 TPX2 TRABD2A TRAF6 TRAK1 TRAP1 TRAPPC11 TRAPPC3 TRAPPC4 TRIM24 TRIM28 TRIP12 TRIP13 TRPM1 TRRAP TRUB1 TSC22D1 TSG101 TTC5
TTI1 TTI2 TTK TTN TTPAL TTR TUBA3E TUBA4A TUBB TUBB1 TUBB3 TUBB4B TUBB6 TUBG1 TUBGCP2 TUBGCP3 TUFM TWF1 TXLNA TXLNG TXN TYK2 U2AF1 U2AF2 U2SURP
UBA1 UBA5 UBA52 UBC UBE2M UBE2N UBE2Q1 UBL4A UBR5 UBTF UCHL3 UCHL5 UHRF1 UIMC1 ULK3 UNC45A UNC93B1 UPF1 UPF2 UQCRFS1 URGCP USE1 USH1C USP10 USP15
USP28 USP34 USP36 USP39 USP48 USP8 USP9X VAC14 VAMP3 VAMP7 VAMP8 VAPA VAPB VASP VAV2 VCP VHL VIM VIPAS39 VPS16 VPS18 VPS25 VPS26A VPS28 VPS29
VPS33A VPS33B VPS35 VPS36 VPS37B VPS4A VPS4B VPS51 VRK1 VTA1 VTI1A WAPL WASF2 WASHC2A WASL WDFY3 WDR18 WDR33 WDR5 WEE1 WIPF1 WIZ WRN XKRX XPA
XPC XPO4 XPO6 XPO7 XPOT XRCC4 XRCC5 XRCC6 XRN2 XYLT1 YAF2 YBX3 YES1 YTHDC2 YY1 ZBTB18 ZBTB2 ZBTB40 ZC3H18 ZC3H7B ZFHX3 ZFPL1 ZFYVE1 ZNF106 ZNF148
ZNF232 ZNF292 ZNF326 ZNF354B ZNF420 ZNF541 ZNF586 ZNF638 ZNF703 ZNF740 ZW10 ZWILCH ZWINT ZZEF1

Link: http://www.ncbi.nlm.nih.gov/gene/472
